Organism: Rattus norvegicus
Source: miEAA, miRWalk GO mature

microRNAs (3):
rno-miR-132-3p rno-miR-21-5p rno-miR-494-3p

microRNA set: GO0060074 synapse maturation
